# glycine dehydrogenase (cyanide-forming) activity

Organism: Pseudomonas aeruginosa PAO1
Source: Gene Ontology annotations
Aspect: molecular function
Evidence codes: IEA electronic annotation

Catalysis of the reaction: glycine + 2 A = HCN + CO2 + 2 AH2.

Genes annotated directly (3):
- hcnB (hydrogen cyanide synthase subunit HcnB): enables, IEA
- hcnA (hydrogen cyanide synthase subunit HcnA): enables, IEA
- hcnC (hydrogen cyanide synthase subunit HcnC): enables, IEA

Identifier: GO:0050622
Parent terms: is a oxidoreductase activity, acting on the CH-NH2 group of donors
